intermembrane phospholipid transfer
Mus musculus, Gene Ontology annotations

The transport of phospholipids between membranes in which a phospholipid molecule is transported through an aqueous phase from the outer leaflet of a donor membrane to the outer leaflet of an acceptor membrane.

Identifier: GO:0120010
Parent terms: is a phospholipid transport; is a intermembrane lipid transfer
Aspect: biological process
Evidence codes: EXP inferred from experiment; IBA biological aspect of ancestor; IDA direct assay; IEA electronic annotation; ISO sequence orthology; ISS sequence or structural similarity

Genes annotated directly (4):
- Osbpl6 (oxysterol binding protein-like 6): involved in, EXP PMID:35518199
- Triap1 (TP53 regulated inhibitor of apoptosis 1): involved in, IBA
- Nme4 (NME/NM23 nucleoside diphosphate kinase 4): involved in, ISS; ISO
- Stard7 (StAR related lipid transfer domain containing 7): involved in, IDA PMID:27694445; IDA PMID:32071354; ISS; IEA; 1 more

Genes annotated directly: involved in, IEA; ISO (4):
Osbpl8 Vat1 Prelid3b Osbpl5
